Phenotype: abnormal hindlimb zeugopod morphology
Species: Mus musculus
Database: Mouse Genome Informatics, Mammalian Phenotype annotations of single-gene genotypes
Description: any structural anomaly of the distal elements of the hindlimb including the tibia and fibula
Identifier: MP:0003857
Synonyms: abnormal hind limb zeugopod morphology
Parent terms: is a abnormal hindlimb morphology
Child terms with annotated genes: abnormal tibia morphology (384); abnormal fibula morphology (58)
Further genes annotated only to more specific terms: 379

Genes whose perturbation gives this phenotype (12):
- Aktip (AKT interacting protein): Fts/Fts PMID:12413903
- Fstl1 (follistatin-like 1): Fstl1<tm1.2Mvdh>/Fstl1<tm1.2Mvdh> PMID:21826198
- Hoxa11 (homeobox A11): Hoxa11<tm2.1(Hoxa13)Ssp>/Hoxa11<tm2.1(Hoxa13)Ssp> PMID:11688568; Hoxa11<tm2.1(Hoxa13)Ssp>/Hoxa11<+> PMID:11688568; Hoxa11<tm1Ssp>/Hoxa11<tm1Ssp> PMID:11688568
- Mirc1: Mirc1<tm1.2Tyj>/Mirc1<tm1.2Tyj> PMID:21892160
- Prrx1 (paired related homeobox 1): Prrx1<tm1Tex>/Prrx1<tm1Tex> PMID:9729491
- Rab23 (RAB23, member RAS oncogene family): Rab23<opb>/Rab23<opb> PMID:7720556; Rab23<opb>/Rab23<opb> PMID:9250866
- Ror2 (receptor tyrosine kinase-like orphan receptor 2): Ror2<tm1Ymi>/Ror2<tm1Ymi> PMID:14745966
- Shh (sonic hedgehog signaling molecule): Shh<tm1Chg>/Shh<tm1Chg> PMID:23644062
- Tbx3 (T-box 3): Tbx3<tm1Pa>/Tbx3<tm1Pa> PMID:12668638
- Vps25 (vacuolar protein sorting 25): Vps25<m1Lis>/Vps25<m1Lis> PMID:25373905
- Xylt1 (xylosyltransferase 1): Xylt1<npo>/Xylt1<npo> PMID:24161523
- Zbtb16 (zinc finger and BTB domain containing 16): Zbtb16<7t>/Zbtb16<7t> PMID:20338044
